# gamma-tubulin binding

Organism: Canis lupus familiaris
Source: Gene Ontology annotations
Aspect: molecular function
Evidence codes: IBA biological aspect of ancestor; IEA electronic annotation

Binding to the microtubule constituent protein gamma-tubulin.

Genes annotated directly (3):
- CDK5RAP2 (CDK5 regulatory subunit associated protein 2): enables, IBA; IEA
- BLOC1S2 (biogenesis of lysosomal organelles complex 1 subunit 2): enables, IBA; IEA
- NEDD1 (NEDD1 gamma-tubulin ring complex targeting factor): enables, IBA; IEA

Genes annotated directly: enables, IEA (12):
BRSK1, CEP57, CEP57L1, CEP70, DIXDC1, GIT1, NDN, NDRG1, RACGAP1, TUBGCP3, WASHC1, WIPF3

Genes annotated directly: enables, IEA; IBA (4):
- TUBGCP2 (tubulin gamma complex component 2)
- TUBGCP4 (tubulin gamma complex component 4)
- TUBGCP5 (tubulin gamma complex component 5)
- TUBGCP6 (tubulin gamma complex component 6)

Identifier: GO:0043015
Synonyms: gamma tubulin binding
Parent terms: is a tubulin binding
